microRNA set: pronephric nephron tubule morphogenesis (GO:0039008)
Species: Homo sapiens
Database: miEAA, GO Annotations indirect mature

microRNAs (23):
hsa-miR-18b-5p, hsa-miR-1283, hsa-miR-148b-3p, hsa-miR-150-5p, hsa-miR-6504-3p, hsa-miR-18a-5p, hsa-miR-4517, hsa-miR-4804-3p, hsa-miR-6778-3p, hsa-miR-3159, hsa-miR-4678, hsa-miR-3618, hsa-miR-218-5p, hsa-miR-4438, hsa-miR-7151-3p, hsa-miR-4735-3p, hsa-miR-4720-3p, hsa-miR-6814-5p, hsa-miR-619-5p, hsa-miR-331-5p, hsa-miR-455-5p, hsa-miR-636, hsa-miR-4761-5p
